# abdominal dorsal bipolar neuron dbp

Organism: Drosophila melanogaster
Source: FlyBase phenotype annotations (phenotypic class, or the anatomical structure affected)

Bipolar dendrite neuron in the dorsal sensory cluster of larval abdominal segments 1-7. It emits two longitudinal dendritic branches along dorsal acute muscle 3 (Williams and Shepherd, 1999), and fasciculates with the intersegmental nerve (Campos-Ortega and Hartenstein, 1997). It is a proprioceptor neuron (Heckscher et al., 2015). It has a large number of output synapses to A02a neurons (Schneider-Mizell et al., 2016) and also provides input to Jaam1 and Jaam3 neurons (Heckscher et al., 2015). It is cholinergic (Heckman and Doe, 2022).

Genes whose perturbation gives this phenotype (4):
- amos (absent MD neurons and olfactory sensilla): amos<Tft> (ectopic) PMID:12702684; amos<Tft-RM11> PMID:12702684
- heca (headcase): heca<43> PMID:23197702
- numb (numb): numb<1> (embryonic stage) PMID:9550717; numb<1> PMID:11973271
- spdo (sanpodo): spdo<C55> (ectopic) PMID:11973271

Identifier: FBbt:00002442
Parent terms: is a abdominal dorsal multidendritic neuron; is a dorsal bipolar neuron dbp; is a larval cholinergic neuron
Child terms with annotated genes: abdominal 1 dorsal bipolar neuron dbp (1); abdominal 2 dorsal bipolar neuron dbp (1); abdominal 3 dorsal bipolar neuron dbp (1); abdominal 4 dorsal bipolar neuron dbp (1); abdominal 5 dorsal bipolar neuron dbp (1); abdominal 6 dorsal bipolar neuron dbp (1); abdominal 7 dorsal bipolar neuron dbp (1)
